nhr-102 (Nuclear Hormone Receptor family)
Caenorhabditis elegans, TFLink, small- and large-scale evidence

Targets (183):
nrde-2, hat-1, haf-3, srpa-68, lin-53, lev-9, rpl-7A, C51G7.1, mrpl-28, rps-28, atad-3, mcrs-1, cul-4, spe-48, egg-5, eef-1A.1, fbxb-58, reps-1, drr-2, emb-1, cox-5A, kbp-4, ttc-7, atf-6, syx-5,
acbp-6, ruvb-2, mekk-3, tag-340, cpf-2, tbb-1, cyp-13A8, hsr-9, vps-4, simr-1, smu-1, zip-3, sec-24.1, his-1, gfi-3, aqp-9, csb-1, sar-1, rpsa-1, spcs-3, ztf-7, ucr-2.2, eif-3.C, atp-1, sly-1,
apb-1, nra-2, cnk-1, mdt-19, ndx-6, mvk-1, uggt-1, prp-19, knl-3, mes-2, rps-15, rpl-12, ifet-1, clu-1, mrps-7, cyc-1, mog-4, rpl-37A, rfc-4, set-4, ima-2, tomm-20, spe-39, hpo-9, ekl-4,
rpl-11.2, npp-8, dnj-9, pdi-6, atx-2, npp-14, cyn-10, erh-1, crh-1, mans-3, cdc-48.1, rpl-15, abhd-5.2, cdc-6, mrps-28, rsr-1, ntl-11, akap-17A, smr-1, swsn-3, mom-1, gst-44, pck-2, ears-2, srh-16,
ahsa-1, mig-5, nhl-2, fbxb-85, rpb-11, cpt-2, sec-61.G, par-2, set-16, gst-33, lin-54, efl-1, ins-39, ugt-40, gmps-1, rib-2, rab-18, sec-3, spas-1, alg-5, mics-1, hex-3, dnsn-1, ubq-2, rbg-3,
dnj-19, kvs-3, pph-4.1, ddp-1, cct-8, nas-10, dad-1, scc-2, nspc-17, spn-4, cel-1, cct-1, tre-1, nhr-58, clec-57, plrg-1, ced-5, rbd-1, cyp-13A12, set-21, lbp-3, rps-19, sir-2.1, ugt-20, nhr-47,
lpd-9, rps-20, hrpu-2, cytb-5.1, rme-4, fbxa-90, his-3, lig-4, sqd-1, rsl-24D1, hyls-1, frg-1, phm-2, srz-97, rpa-2, rnf-121, cap-2, hpo-34, sip-1, fbxb-71, wrb-1, acin-1, cyp-13A5, sri-5, ugt-37,
eel-1, nhr-178, wrm-1, pinn-1, rps-3A, asb-2, usp-39, dld-1
